Organism: Candidozyma auris
Source: Gene Ontology annotations
Aspect: molecular function
Evidence codes: IEA electronic annotation

Genes annotated directly (1):
- B9J08_001798: enables, IEA

GO term: inositol-1,4-bisphosphate 1-phosphatase activity
Catalysis of the reaction: 1D-myo-inositol 1,4-bisphosphate + H2O = 1D-myo-inositol 4-phosphate + phosphate.
Identifier: GO:0004441
Parent terms: is a inositol bisphosphate phosphatase activity
